Organism: Homo sapiens
Source: ChEA3 tissue library, heart
Content: genes co-expressed with the factor in samples of this tissue

Co-expressed genes (300):
CCDC138, ZNF681, NUP50, NUP155, CHEK1, RFC3, FBXO5, PRIM1, RFC5, CSE1L, DDIAS, NDC1, RBM12, ZNF195, NEMP1, GINS1, TOPBP1, MCM10, MASTL, STOX1, BRIP1, RAD51AP1, DTL, FANCD2, SMARCAD1,
SCML2, CCDC77, RFWD3, ZNF124, HELLS, DNA2, MCM8, RBBP8, CCNJ, ZNF732, C4orf46, ZNF730, SLC35B4, ZNF43, CSNK2A2, BORA, CTD-2561J22.2, KIF18A, SMC3, BNIP3P17, ZIK1, SKA1, TRIM36, ZNF93, REST,
PLK4, LRIG3, SUV39H2, MEX3C, STIL, ZNF678, FAM234B, MTF2, CDC6, ZGRF1, SENP1, LAMA1, PPAT, CPAP, ZNF473, DDX18, DDX52, LGR4, EZH2, NUP205, ZNF85, LYPD6, NUP153, PAQR8, KIF20B,
MIS12, XRCC5, FIRRM, SINHCAF, FAM89A, FLVCR1, ARID2, MSH2, DCLRE1B, HAUS6, SLC16A9, ZNF35, DEPDC1B, TRIM71, ABHD17B, CDC7, JADE3, BMPER, AMER3, BTF3L4, CLCN5, MSH6, NPM1, AUNIP, EXO1,
ZNF107, CIP2A, SRSF7, ZNF695, USP51, ZBTB39, MIS18BP1, DBF4, SRSF3, CIT, MPHOSPH9, RPL6, PELI2, NUP160, ZSCAN16, CDC25A, POLE, CDC25C, POLD3, ARHGAP19, FANCI, PLPPR5, SPDL1, RNF138, SP1,
TAF1B, KIF24, RAD54B, TFAM, CPSF6, UTP20, CDCA7, CEP72, ZNF627, ACVR2B, RP11-255H23.2, KDM6A, KIF4A, KIF23, LIN54, ZNF138, FANCB, BAG4, HASPIN, KIF15, ZNF214, NCAPG, RRM2, CENPE, CBX5,
CTCF, URB2, FAM169A, TBL1Y, ZSCAN12, ANAPC1, RMI1, HMGXB4, NETO1, WNK3, RBL1, GSTCD, HNRNPR, GXYLT1, QSER1, BLM, UMPS, MAGOHB, ATP6V0A2, DDX20, ZNF708, TMPO, TIPIN, SKA3, TTK,
NCAPH, H2AZ1, PROKR1, TET1, WDR76, E2F5, DSCC1, PROM1, FUBP1, ZNF714, ZNF207, ZNF644, ALG8, ZNF551, ZNF134, MND1, KLHL23, ZDHHC23, ZNF180, WDHD1, KIT, YEATS4, IPO5, CPSF3, CENPU,
BRAP, ZNF660, ZNF443, H1-3, WDCP, GMPS, H3C12, SFPQ, PSTPIP2, ITGB3BP, EPHB2, GRIN2B, FZD5, SET, CCNA2, ZNF608, RP11-777F6.3, RRP1B, RACGAP1, PAICS, C5, CENPK, ZNF286A, DDX55, CCDC15,
BAZ1B, TMSB15A, WDR35, NRP2, DLGAP5, MINAR1, NETO2, PCGF6, P3H2, CTTNBP2, SLX4IP, TTI1, ASPM, TCF20, TLK2, GINS2, GEN1, MEIS1, SKP2, RNFT2, SLBP, SOX11, ZNF792, CENPH, PALS2,
EDARADD, USP1, XRN2, CNOT1, ERI2, ECT2, U2SURP, SRPK1, SKIL, ACTL6A, ZNF280B, RUBCNL, RAN, KIAA0753, TDG, ZMYM1, ZBTB24, ZSCAN25, MID1, SGPL1, ZNF625, SLC2A3, WDR75, HEATR6, GPR19,
MCM6, SASS6, NUDT21, SLC4A8, ZSWIM6, MSANTD3-TMEFF1, ASF1A, ZSCAN29, DCLRE1A, STRBP, SALL1, MSL2, WAPL, ZBTB34, NUF2, FAT3, ZWILCH, CKAP5, ESCO2, SALL4, RAD54L2, CAPN13, CCNB2, ZNF254, TET3

Transcription factor: ZNF92 (zinc finger protein 92)
